Organism: Homo sapiens
Source: Enrichr library Jensen TISSUES (part 2 of 2)
Set type: genes or proteins expressed in a tissue or cell type
Resource: http://tissues.jensenlab.org/

Genes, continued:
MLST8, MLX, MLXIP, MMACHC, MMADHC, MMD, MME, MMGT1, MMP1, MMP19, MMP2, MMP25, MMP7, MMS19, MMUT, MND1, MNMIP1, MNT, MOAP1, MOB1A, MOB3B, MOB4, MOCS2, MON1A, MORC2,
MORF4L1, MORF4L2, MORN4, MOSPD3, MPC1, MPC2, MPHOSPH6, MPL, MPP1, MPPED1, MPST, MPV17, MPV17L2, MPZL1, MRAS, MRC2, MRFAP1, MRFAP1L1, MRGBP, MRM2, MROH2B, MRPL11, MRPL12, MRPL13, MRPL14,
MRPL15, MRPL18, MRPL19, MRPL2, MRPL20, MRPL22, MRPL23, MRPL24, MRPL28, MRPL3, MRPL33, MRPL37, MRPL40, MRPL41, MRPL42, MRPL44, MRPL45, MRPL47, MRPL48, MRPL50, MRPL52, MRPL53, MRPL57, MRPL9, MRPS10,
MRPS11, MRPS15, MRPS18A, MRPS18B, MRPS2, MRPS23, MRPS25, MRPS26, MRPS27, MRPS28, MRPS33, MRPS34, MRPS35, MRPS5, MRPS7, MRTFB, MS4A13, MS4A15, MS4A4A, MS4A7, MS4A8, MSANTD3-TMEFF1, MSH5, MSL1, MSMO1,
MSN, MSRA, MSRB1, MSRB2, MT-ND6, MT1A, MT3, MT4, MTA1, MTARC1, MTARC2, MTCH1, MTCH2, MTDH, MTG2, MTHFD1, MTHFD1L, MTHFD2, MTHFD2L, MTHFS, MTIF3, MTMR14, MTMR3, MTMR4, MTOR,
MTPN, MTREX, MTRFR, MTSS2, MTTP, MTX1, MUC13, MUC17, MUC19, MUC2, MUC3A, MUC5B, MUL1, MUS81, MUSK, MUTYH, MVP, MXI1, MXRA5, MXRA7, MXRA8, MYBL1, MYBL2, MYC, MYCBP2,
MYCBPAP, MYD88, MYDGF, MYG1, MYH10, MYH13, MYH14, MYH2, MYH7B, MYH9, MYL10, MYL12A, MYL12B, MYL6, MYL6B, MYL9, MYLK, MYLK2, MYO10, MYO18A, MYO18B, MYO1A, MYO1F, MYO6, MYO7B,
MYO9A, MYO9B, MYOD1, MYOM1, MYOM3, MYOZ2, MYRF, MZB1, N4BP1, N4BP2L2, NAA10, NAA16, NAA20, NAA50, NAA60, NAAA, NAALADL2, NAB2, NACC1, NADK, NADK2, NAE1, NAGK, NAMPT, NAMPTP1,
NANS, NAP1L1, NAP1L3, NAP1L4, NAP1L5, NAPA, NAPRT, NAPSA, NARF, NARS1, NASP, NAT1, NAT10, NAT16, NAXD, NBEA, NBEAL1, NBL1, NBN, NBPF14, NBR1, NCAM1, NCAPD2, NCAPD3, NCAPG,
NCAPG2, NCBP1, NCBP2, NCK2, NCKAP1, NCKIPSD, NCLN, NCOA1, NCOA4, NCOA7, NCOR1, NCOR2, NCS1, NCSTN, NDE1, NDEL1, NDFIP1, NDRG1, NDRG2, NDRG3, NDST1, NDUFA1, NDUFA10, NDUFA11, NDUFA12,
NDUFA13, NDUFA2, NDUFA5, NDUFA6, NDUFA7, NDUFA8, NDUFA9, NDUFAB1, NDUFAF3, NDUFAF4, NDUFAF5, NDUFB1, NDUFB10, NDUFB11, NDUFB2, NDUFB3, NDUFB4, NDUFB5, NDUFB6, NDUFB7, NDUFB8, NDUFB9, NDUFC1, NDUFC2, NDUFS1,
NDUFS2, NDUFS3, NDUFS4, NDUFS5, NDUFS6, NDUFS7, NDUFS8, NDUFV1, NDUFV2, NEBL, NECAB1, NECAB3, NEDD1, NEDD8, NEDD9, NEIL1, NEK2, NEK7, NELFB, NELL2, NEMP2, NEO1, NES, NET1, NETO2,
NEU3, NFAM1, NFATC2IP, NFATC4, NFE2L1, NFE2L2, NFIB, NFIC, NFIL3, NFKB2, NFKBIA, NFKBIE, NFKBIZ, NFU1, NFYB, NFYC, NGDN, NGFR, NGLY1, NGRN, NHERF1, NHLRC1, NHP2, NIBAN1, NIBAN2,
NID1, NIF3L1, NIFK, NINL, NIPA2, NIPAL1, NIPSNAP1, NIPSNAP2, NISCH, NIT1, NKAIN3, NKAIN4, NKAP, NKD1, NKD2, NKIRAS2, NKTR, NLGN1, NLGN4X, NLGN4Y, NLRP3, NLRX1, NMB, NME1-NME2, NME4,
NME7, NMRK1, NMRK2, NMUR2, NNAT, NNMT, NNT, NOAZFP, NOB1, NOCT, NOL11, NOL12, NOL4L, NOL6, NOL7, NOL9, NOLC1, NOM1, NOMO1, NONO, NOP10, NOP16, NOP2, NOP53, NOP56,
NOP9, NOSIP, NOTCH2, NOTCH2NLA, NOTCH3, NOTCH4, NOVA1, NOX1, NOXRED1, NPB, NPC2, NPDC1, NPEPL1, NPEPPS, NPLOC4, NPM1, NPPA, NPR1, NPRL2, NQO1, NQO2, NR1H2, NR2C2, NR2E1, NR2F1,
NR2F2, NR2F6, NR3C1, NR5A2, NRAP, NRBP2, NRDC, NREP, NRGN, NRIP1, NRK, NRP1, NRSN2, NRXN1, NSA2, NSF, NSFL1C, NSL1, NSMCE4A, NSRP1, NT5C, NT5C1A, NT5C1B, NT5C2, NT5C3B,
NTAN1, NTRK2, NTS, NUBP2, NUBPL, NUCB1, NUCB2, NUCKS1, NUCLEOLIN, NUDC, NUDCD1, NUDT1, NUDT12, NUDT15, NUDT16, NUDT17, NUDT21, NUDT3, NUDT4, NUF2, NUMB, NUMBL, NUP210L, NUP43, NUP50,
NUP54, NUP93, NUPR1, NUSAP1, NUTF2, NUTM2F, NXF1, NXN, NXPE1, NXPE2, NXPH3, NYAP2, OAT, OAZ1, OAZ2, OBP2A, OCA2, OCIAD1, OCLN, OCSTAMP, ODC1, OFD1, OGA, OGDH, OGFOD3,
OGFR, OGT, OLA1, OLFM4, OLFML2B, OLFML3, OMD, ONECUT2, OR10G7, OR10K1, OR10K2, OR11H1, OR2A1, OR2A25, OR2A4, OR2A7, OR51B5, OR52K1, OR5A2, OR5T3, ORAI3, ORC1, ORM1, ORMDL2, OS9,
OSBP, OSBPL1A, OSBPL2, OSBPL5, OSBPL6, OSBPL8, OSR1, OSR2, OSTF1, OTC, OTOF, OTUD4, OTUD6B, OVOL3, OXA1L, OXCT1, OXLD1, OXTR, P2RX4, P2RY12, P2RY14, P2RY4, P2RY6, P4HA1, P4HA2,
P4HB, P4HTM, PA2G4, PABPC4, PABPN1, PACS1, PACSIN2, PADI1, PADI2, PAFAH1B1, PAFAH1B3, PAGE3, PAICS, PAIP1, PAIP2B, PAK4, PAK6-AS1, PALD1, PALLD, PALM2AKAP2, PAM, PAM16, PAMR1, PAN3, PANK2,
PANK3, PAPOLA, PAPOLG, PAPSS1, PAPSS2, PAQR4, PAQR6, PARD6G, PARK7, PARL, PARP1, PARP10, PARP4, PARP8, PARPBP, PARVA, PATJ, PAX8, PAXBP1, PAXIP1, PBK, PBLD, PBRM1, PBX1, PBX4,
PBXIP1, PC, PCBP1, PCBP2, PCBP3, PCBP4, PCCB, PCDH10, PCDH11X, PCDH12, PCDH18, PCDHGC4, PCED1B, PCF11, PCGF3, PCID2, PCK1, PCK2, PCLAF, PCMT1, PCMTD2, PCNA, PCNP, PCP4, PCSK7,
PCTP, PCYT1B, PDAP1, PDCD10, PDCD4, PDCD6, PDCD6IP, PDCL2, PDCL3, PDE12, PDE6B, PDE6D, PDE6G, PDE8A, PDGFC, PDGFRA, PDGFRB, PDGFRL, PDHA1, PDHB, PDIA3, PDIA4, PDIA5, PDIA6, PDK4,
PDLIM1, PDLIM2, PDLIM3, PDLIM5, PDP1, PDS5A, PDSS1, PDSS2, PDXDC1, PDXK, PDZD2, PDZD4, PDZD9, PDZRN3, PDZRN4, PEA15, PEBP1, PEF1, PELI1, PELP1, PENK, PEPD, PER1, PER2, PER3,
PERP, PEX14, PEX3, PFAS, PFDN2, PFDN4, PFDN5, PFDN6, PFKFB3, PFKFB4, PFKL, PFKM, PFKP, PFN1, PFN2, PGA4, PGAM1, PGAM4, PGAP2, PGBD2, PGBDF, PGC, PGD, PGK1, PGLS,
PGM1, PGM2, PGM3, PGR, PGRMC1, PGRMC2, PHB1, PHB2, PHF10, PHF11, PHF21A, PHF6, PHGDH, PHKA1, PHKB, PHLDA1, PHLDA2, PHLDB2, PHPT1, PHYH, PHYHIP, PI15, PI16, PI4KA, PI4KB,
PIANP, PICALM, PID1, PIGC, PIGK, PIGP, PIGR, PIGT, PIGV, PIGZ, PIH1D1, PIK3C2A, PIK3C2B, PIK3C2G, PIK3R1, PILRB, PIM2, PIN4, PIP, PIP4K2A, PIP4K2B, PIP4K2C, PIPOX, PIRT, PITHD1,
PITPNA, PITPNB, PITPNM1, PITX2, PIWIL4, PJA1, PJA2, PJVK, PKD1L1, PKD2, PKHD1L1, PKIA, PKIG, PKLR, PKM, PKNOX2, PLA2G15, PLA2G1B, PLA2G2A, PLA2G2C, PLAA, PLAAT3, PLAAT4, PLAC8, PLAGL1,
PLAT, PLAUR, PLB1, PLBD1, PLCD1, PLCD3, PLCG2, PLCH1, PLCH2, PLCXD1, PLCXD2, PLD2, PLD3, PLEC, PLEK2, PLEKHA7, PLEKHB2, PLEKHF2, PLEKHG5, PLEKHG6, PLEKHH2, PLEKHJ1, PLEKHM1, PLEKHM2, PLEKHM3,
PLEKHO1, PLEKHO2, PLGLB1, PLIN2, PLIN3, PLLP, PLN, PLOD1, PLOD2, PLOD3, PLP2, PLPBP, PLPP1, PLPP3, PLPP7, PLPPR2, PLS1, PLS3, PLSCR1, PLSCR4, PLTP, PLVAP, PMP22, PMPCA, PMPCB,
PNISR, PNKD, PNKP, PNMA1, PNMA6A, PNN, PNPLA6, PNPO, PNPT1, PNRC2, POC1B, PODXL, POFUT3, POGLUT2, POGLUT3, POGZ, POLB, POLD1, POLE3, POLG, POLR1D, POLR1F, POLR2B, POLR2E, POLR2F,
POLR2G, POLR2H, POLR2J, POLR2K, POLR2L, POLR3F, POLR3H, POLR3K, POM121, POM121C, POM121L7P, POMP, PON2, POP4, POP5, POPDC1, POR, POTEF, POU2AF1, POU2F1, POU6F2, PP2D1, PPA1, PPA2, PPCS,
PPHLN1, PPIB, PPIC, PPID, PPIF, PPIG, PPIH, PPIL3, PPIL4, PPM1A, PPM1B, PPM1G, PPM1K, PPME1, PPP1CB, PPP1CC, PPP1R11, PPP1R12A, PPP1R12B, PPP1R13B, PPP1R14A, PPP1R15A, PPP1R16B, PPP1R1B, PPP1R2,
PPP1R3B, PPP1R3C, PPP1R3E, PPP1R7, PPP1R8, PPP1R9A, PPP2CA, PPP2CB, PPP2R1A, PPP2R1B, PPP2R2B, PPP2R5A, PPP2R5B, PPP2R5C, PPP2R5D, PPP2R5E, PPP3CA, PPP3CB, PPP4C, PPP4R1, PPP4R3A, PPP4R3B, PPP6C, PPP6R1, PPP6R3,
PPT1, PPT2, PQBP1, PRADC1, PRAF2, PRAM1, PRCC, PRCP, PRDM11, PRDM15, PRDM4, PRDM8, PRDX1, PRDX2, PRDX3, PRDX4, PRDX5, PRDX6, PRELID1, PRELID2, PRELID3B, PREPL, PRICKLE1, PRICKLE2, PRICKLE4,
PRKACA, PRKACB, PRKAG1, PRKAG2, PRKAR1A, PRKAR2A, PRKCA, PRKCI, PRKCQ, PRKCSH, PRKCZ, PRKDC, PRKG1, PRKG2, PRKRA, PRMT1, PRMT3, PRMT5, PRMT9, PRNP, PROCR, PRODH, PROM1, PROM2, PROS1,
PROSER2, PRPF19, PRPF3, PRPF38A, PRPF40A, PRPF6, PRPF8, PRPS2, PRPSAP1, PRPSAP2, PRR12, PRR13, PRR14, PRR15L, PRR22, PRRC2A, PRRC2C, PRRT3, PRRX1, PRRX2, PRSS16, PRSS23, PRSS48, PRSS54, PRTFDC1,
PRTN3, PRUNE1, PRXL2B, PSAP, PSD2, PSD3, PSD4, PSEN1, PSENEN, PSMA1, PSMA2, PSMA3, PSMA4, PSMA5, PSMA6, PSMA7, PSMB1, PSMB10, PSMB2, PSMB3, PSMB4, PSMB5, PSMB6, PSMB7, PSMB8,
PSMB9, PSMC1, PSMC2, PSMC3, PSMC4, PSMC5, PSMC6, PSMD1, PSMD10, PSMD11, PSMD13, PSMD14, PSMD2, PSMD3, PSMD4, PSMD6, PSMD7, PSMD8, PSMD9, PSME1, PSME2, PSMF1, PSMG1, PSMG2, PSTK,
PTBP1, PTCD3, PTCH1, PTDSS1, PTGER3, PTGER4, PTGES3, PTGR1, PTK2, PTK2B, PTOV1, PTP4A1, PTP4A2, PTP4A3, PTPN1, PTPN11, PTPN14, PTPN18, PTPN6, PTPN7, PTPRA, PTPRB, PTPRE, PTPRF, PTPRK,
PTPRT, PTRH2, PTRHD1, PTS, PTTG1IP, PUDP, PUF60, PUM1, PUM2, PURA, PUS10, PUS7, PWP1, PXDC1, PXMP2, PYCARD, PYCR1, PYGM, PYGO1, PYGO2, PYM1, Q96NP5, Q9H388, QARS, QDPR,
QKI, QNG1, QPRT, QRICH1, QSOX1, QTRT2, R3HCC1, R3HDM1, R3HDM2, R3HDM4, RAB10, RAB11A, RAB11FIP1, RAB11FIP5, RAB13, RAB14, RAB1A, RAB1B, RAB20, RAB21, RAB23, RAB25, RAB26, RAB27A, RAB2A,
RAB2B, RAB31, RAB35, RAB3GAP1, RAB3GAP2, RAB3IL1, RAB40B, RAB40C, RAB4A, RAB4BP, RAB5A, RAB5C, RAB6A, RAB6B, RAB6C, RAB7A, RAB8A, RAB9A, RABAC1, RABGAP1, RABGAP1L, RABGGTB, RABL3, RABL6, RAC1,
RAC2, RACGAP1, RACK1, RAD21, RAD23A, RAD23B, RAD51, RAD51AP2, RAD52, RAD54L, RAD9A, RAF1, RALB, RALBP1, RALY, RAMP1, RAN, RANBP1, RANBP17, RANBP9, RANGAP1, RAP1A, RAP1B, RAP1GDS1, RAP2C,
RAPGEF2, RAPGEF3, RAPGEF4, RARRES2, RARS2, RASA1, RASA4, RASAL3, RASEF, RASGRP2, RASL10B, RB1, RBBP4, RBBP7, RBBP8NL, RBFOX2, RBIS, RBM10, RBM12, RBM14, RBM17, RBM22, RBM23, RBM25, RBM26,
RBM3, RBM38, RBM39, RBM42, RBM47, RBM5, RBM6, RBM7, RBM8A, RBMS1, RBMX2, RBMXL3, RBP1, RBP2, RBPJ, RBPMS, RCAN1, RCBTB1, RCC1L, RCHY1, RCN1, RCN2, RCOR1, RCOR2, RCSD1,
RDH11, RDX, REC114, RECQL5, REEP1, REEP3, REEP4, REEP5, REEP6, REG1A, REG3A, REG3G, REG4, RELA, RELN, REM1, REPIN1, RER1, RERE, RERG, RET, RETREG2, RETREG3, RETSAT, REV1,
REXO1, REXO2, RFK, RFTN1, RFTN2, RFX5, RFX6, RFXANK, RGCC, RGL1, RGMB, RGPD3, RGS1, RGS11, RGS16, RGS18, RGS2, RGS22, RGS5, RGS6, RGS7, RHAG, RHBDD3, RHCE, RHD,
RHEB, RHNO1, RHOA, RHOB, RHOBTB3, RHOC, RHOF, RHOQ, RHOT1, RIBC1, RICTOR, RIGI, RIMBP2, RIMKLB, RIMS1, RIN2, RING1, RIOK3, RIOX2, RIPOR3, RMDN3, RNASE1, RNASE10, RNASE8, RNASEH1,
RNASEH2C, RNASEK-C17orf49, RNF10, RNF103, RNF11, RNF112, RNF114, RNF115, RNF125, RNF126, RNF128, RNF13, RNF130, RNF135, RNF138, RNF145, RNF150, RNF167, RNF207, RNF31, RNF32, RNF38, RNF4, RNF41, RNF44,
RNF5, RNF7, RNH1, RNPEP, RNPEPL1, RNPS1, RO60, ROCK1, ROMO1, ROPN1, RP2, RPA1, RPA2, RPA3, RPAIN, RPF1, RPF2, RPIA, RPL10, RPL10A, RPL11, RPL14, RPL15, RPL17-C18orf32, RPL18,
RPL18A, RPL19, RPL21, RPL22, RPL22L1, RPL23, RPL24, RPL26L1, RPL27, RPL27A, RPL28, RPL30, RPL32, RPL34, RPL35, RPL35A, RPL36A, RPL36AL, RPL37, RPL37A, RPL38, RPL39, RPL4, RPL41, RPL5,
RPL6, RPL7A, RPL8, RPL9, RPLP0, RPLP1, RPLP2, RPN1, RPN2, RPP25L, RPP30, RPP40, RPS10, RPS11, RPS13, RPS14, RPS15, RPS15A, RPS16, RPS17, RPS18, RPS19, RPS19BP1, RPS21, RPS23,
RPS24, RPS25, RPS26, RPS27A, RPS27L, RPS28, RPS29, RPS3, RPS3A, RPS4X, RPS5, RPS6, RPS6KA1, RPS6KA3, RPS6KA6, RPS7, RPS8, RPS9, RPUSD2, RPUSD3, RRAGA, RRAGC, RRAS, RRAS2, RRBP1,
RREB1, RRM2, RRS1, RSAD1, RSF1, RSL24D1, RSPH1, RSPH10B, RSPH10B2, RSPH4A, RSPH6A, RSPO2, RSRC2, RSRP1, RSU1, RTBDN, RTCA, RTCB, RTF1, RTKN, RTKN2, RTL10, RTL3, RTL6, RTL8A,
RTL8B, RTL8C, RTN3, RTN4, RTN4IP1, RTRAF, RTTN, RUFY1, RUNDC3B, RUNX1T1, RUSC1, RUSC2, RUVBL1, RWDD1, RWDD3, RWDD4, RXFP1, RXRA, RXRG, RYBP, RYK, RYR1, S100A10, S100A11, S100A13,
S100A14, S100A4, S100A5, S100G, SAA1, SACK1A, SACK1B, SACK1D, SACK1H, SACM1L, SAE1, SAFB2, SAMD10, SAMD11, SAMD3, SAMD9, SAMD9L, SAMM50, SANBR, SAP18, SAP25, SAPCD1, SAR1A, SAR1B, SARAF,
SARNP, SARS1, SART1, SART3, SASH1, SAT1, SATB1, SATB2, SATL1, SAXO2, SAXO4, SBF2, SBNO1, SBNO2, SC5D, SCAF1, SCAF11, SCAF8, SCAMP2, SCAMP3, SCAND3, SCARF2, SCD, SCFD1, SCG2,
SCGB1C1, SCGB1D4, SCGB2A1, SCGB2A2, SCIN, SCLT1, SCN10A, SCN1B, SCN3B, SCNM1, SCNN1A, SCO1, SCOC, SCP2, SCP2D1, SCPEP1, SCRN3, SCYL2, SDC1, SDC2, SDC4, SDCBP, SDF4, SDHAF1, SDHAF3,
SDHAF4, SDHB, SDHC, SDHD, SDR39U1, SDS, SEBOX, SEC11A, SEC11C, SEC13, SEC14L1, SEC16A, SEC16B, SEC23A, SEC23B, SEC24A, SEC24B, SEC24C, SEC24D, SEC31A, SEC61A1, SEC61A2, SEC61B, SEC61G, SEC62,
SEC63, SECISBP2L, SEH1L, SEL1L, SEL1L3, SELENBP1, SELENOF, SELENOK, SELENOM, SELENOS, SELENOT, SELENOW, SEMA3A, SEMA3F, SEMA3G, SEMA4A, SEMA4B, SEMA4C, SEMA4D, SEMA6A, SEPHS2, SEPTIN10, SEPTIN11, SEPTIN2, SEPTIN7,
SEPTIN8, SEPTIN9, SERBP1, SERF1A, SERF1B, SERHL2, SERINC1, SERINC3, SERINC5, SERP1, SERP2, SERPINA1, SERPINB1, SERPINB12, SERPINB6, SERPINE2, SERPINF1, SERPING1, SERPINH1, SERPINI2, SERTAD1, SESN1, SET, SETD1B, SETD2,
SETD3, SETD5, SETD9, SETDB1, SETX, SF1, SF3A1, SF3A3, SF3B1, SF3B2, SF3B3, SF3B5, SF3B6, SFPQ, SFRP1, SFRP2, SFSWAP, SFT2D1, SFTA3, SFXN2, SFXN3, SFXN5, SGCE, SGIP1, SGK1,
SGPL1, SGSM2, SGSM3, SH2B2, SH2B3, SH2D1A, SH3BGRL, SH3BGRL3, SH3BP4, SH3BP5, SH3GL1, SH3GLB1, SH3KBP1, SH3RF2, SH3TC2, SH3YL1, SHANK2, SHARPIN, SHC1, SHFL, SHISA3, SHISA4, SHISA5, SHKBP1, SHLD2,
SHMT2, SHOC2, SHQ1, SHTN1, SI, SIAH1, SIDT2, SIGLEC6, SIGLEC7, SIGLEC8, SIGMAR1, SIK1, SINHCAF, SIPA1, SIPA1L2, SIRAL1, SIRAL2, SIRPB2, SIRT2, SIRT3, SIRT5, SKA2, SKAP1, SKIC3, SKIC8,
SKP1, SLAMF7, SLBP, SLC10A2, SLC10A7, SLC11A2, SLC12A2, SLC12A7, SLC13A1, SLC13A5, SLC14A2, SLC15A1, SLC15A3, SLC15A4, SLC16A1, SLC16A10, SLC17A8, SLC18A1, SLC1A1, SLC1A5, SLC1A6, SLC20A1, SLC20A2, SLC22A3, SLC22A5,
SLC22A9, SLC23A1, SLC24A3, SLC24A4, SLC25A1, SLC25A13, SLC25A15, SLC25A16, SLC25A18, SLC25A20, SLC25A22, SLC25A24, SLC25A29, SLC25A3, SLC25A32, SLC25A36, SLC25A4, SLC25A40, SLC25A44, SLC25A45, SLC25A46, SLC25A47, SLC25A48, SLC25A5, SLC25A51,
SLC25A6, SLC26A2, SLC26A3, SLC26A4, SLC26A7, SLC26A9, SLC27A2, SLC28A1, SLC28A3, SLC29A3, SLC2A1, SLC2A2, SLC2A3, SLC2A5, SLC30A1, SLC30A8, SLC30A9, SLC33A1, SLC34A2, SLC34A3, SLC35A2, SLC35A3, SLC35A4, SLC35B1, SLC35D1,
SLC35D2, SLC35E2A, SLC35E2B, SLC36A1, SLC37A3, SLC38A1, SLC38A10, SLC38A11, SLC38A2, SLC39A1, SLC39A11, SLC39A13, SLC39A14, SLC39A4, SLC39A6, SLC3A1, SLC3A2, SLC40A1, SLC43A3, SLC44A3, SLC46A2, SLC46A3, SLC47A2, SLC49A4, SLC4A1,
SLC4A8, SLC50A1, SLC51B, SLC5A1, SLC5A3, SLC5A6, SLC66A1, SLC66A2, SLC6A17, SLC6A4, SLC6A7, SLC6A8, SLC71A2, SLC7A1, SLC7A8, SLC7A9, SLC8A2, SLC8B1, SLC9A1, SLC9A3, SLC9A4, SLC9A6, SLC9A7, SLC9B2, SLCO2A1,
SLCO4C1, SLCO6A1, SLF1, SLIRP, SLIRP-OT1, SLPI, SLTM, SMAD1, SMAD2, SMAD4, SMAD6, SMAP2, SMARCA2, SMARCA4, SMARCA5, SMARCB1, SMARCC1, SMARCC2, SMARCD1, SMARCE1, SMC1A, SMC6, SMCO4, SMCR8, SMDT1,
SMIM24, SMIM29, SMN1, SMN2, SMPD4, SMPDL3A, SMPX, SMS, SMTN, SMTNL2, SMYD2, SNAI2, SNAP23, SNAPC5, SNAPIN, SND1, SNF8, SNHG32, SNN, SNRK, SNRNP200, SNRNP27, SNRNP40, SNRNP48, SNRNP70,
SNRPA, SNRPA1, SNRPB, SNRPB2, SNRPC, SNRPD1, SNRPD2, SNRPD3, SNRPF, SNRPG, SNU13, SNUPN, SNW1, SNX1, SNX10, SNX17, SNX19, SNX2, SNX20, SNX22, SNX25, SNX27, SNX29, SNX32, SNX4,
SNX5, SNX7, SNX9, SOCS1, SOCS3, SOD1, SOD2, SOD3, SON, SORBS1, SORBS3, SORCS1, SORCS2, SORD, SORL1, SOS2, SOX10, SOX30, SOX4, SOX9, SP110, SP2, SP3, SP8, SPACDR,
SPAG17, SPAG7, SPAG8, SPAG9, SPANXD, SPARC, SPARCL1, SPATA16, SPATA18, SPATA20, SPATA21, SPATA31G1, SPATA32, SPATA9, SPATS2L, SPCS1, SPCS2, SPDYA, SPG11, SPG21, SPG7, SPHAR, SPI1, SPIN1, SPINDOC,
SPINK1, SPINK4, SPINT1, SPINT2, SPMIP4, SPMIP5, SPMIP6, SPNS1, SPNS3, SPOCK1, SPOCK3, SPON2, SPOP, SPPL2A, SPRED1, SPRED3, SPRY1, SPRY2, SPRYD3, SPRYD4, SPTA1, SPTAN1, SPTBN1, SPTLC1, SPTLC3,
SPTSSA, SQLE, SQOR, SQSTM1, SRARP, SRC, SRD5A1, SREBF2, SREK1, SRF, SRFBP1, SRGAP3, SRGN, SRI, SRL, SRM, SRP14, SRP19, SRP54, SRP68, SRP72, SRP9, SRPK1, SRPK2, SRPK3,
SRPRA, SRPX, SRRD, SRRM1, SRRM2, SRRT, SRSF1, SRSF10, SRSF11, SRSF2, SRSF3, SRSF4, SRSF5, SRSF6, SRSF7, SRSF9, SS18L2, SSB, SSBP1, SSR1, SSR2, SSR4, SSRP1, SST, SSU72,
SSUH2, ST13, ST14, ST3GAL5, ST6GAL1, ST6GALNAC1, ST6GALNAC2, ST6GALNAC3, ST6GALNAC6, ST8SIA1, ST8SIA6, STAB1, STAB2, STAC3, STAG2, STAM, STAMBP, STARD3NL, STARD7, STARD8, STAT1, STAT3, STAT4, STAT5B, STAU1,
STAU2, STC1, STEAP3, STEEP1, STIMATE-MUSTN1, STIP1, STK10, STK26, STK31, STK32B, STK39, STK40, STMN2, STOM, STOML2, STOX1, STRA13, STRAP, STT3A, STUM, STX10, STX12, STX19, STX8, SUB1,
SUCLA2, SUCLG1, SUCLG2, SUCO, SUDS3, SUGCT, SUGP2, SUGT1, SULT1A1, SULT1A2, SULT1A4, SULT1C2, SULT1C3, SULT1C4, SULT2A1, SULT4A1, SUMF2, SUMO1, SUMO3, SUMO4, SUN1, SUN2, SUPT16H, SUPT4H1, SUPT5H,
SUPT6H, SUPV3L1, SURF1, SUSD5, SUSD6, SUZ12, SV2A, SV2C, SVIL, SWAP70, SYCN, SYCP3, SYF2, SYK, SYN1, SYNCRIP, SYNE2, SYNGR3, SYNJ2BP, SYNPO, SYNRG, SYPL1, SYT13, SYT14, SYT15,
SYT4, SYT9, SYTL3, SYVN1, SZRD1, TAB2, TAC1, TACC1, TACC2, TAF11, TAF15, TAF2, TAF6, TAF7, TAF8, TAF9, TAFA4, TAFA5, TAGLN, TALDO1, TAMALIN, TANC1, TANK, TAOK1, TAP1,
TAPBP, TAPBPL, TARDBP, TARS1, TARS3, TATDN1, TATDN2, TAX1BP1, TBC1D10A, TBC1D14, TBC1D2, TBC1D22B, TBC1D23, TBC1D3, TBC1D3B, TBC1D3C, TBC1D3F, TBC1D3H, TBC1D4, TBC1D5, TBC1D8, TBC1D8B, TBC1D9, TBC1D9B, TBCA,
TBCB, TBK1, TBKBP1, TBL1XR1, TBL2, TBX15, TBX3, TCEA1, TCEAL1, TCEAL3, TCEAL4, TCEAL9, TCEANC2, TCERG1, TCF12, TCF20, TCF21, TCF25, TCF3, TCF4, TCF7L1, TCF7L2, TCIM, TCL1A, TCP1,
TCP10L3, TCP11L2, TCTA, TCTN3, TDG, TDP2, TDRD9, TDRKH, TEAD3, TECPR1, TECR, TECRL, TEDC1, TEK, TENT4A, TENT5A, TENT5D, TEPSIN, TERF2IP, TERT, TES, TET2, TET3, TEX12, TEX15,
TEX2, TEX261, TEX35, TEX44, TEX55, TF, TFAP4, TFDP1, TFE3, TFEB, TFF1, TFF3, TFPI, TFPT, TFR2, TFRC, TGFB1, TGFB1I1, TGFBI, TGFBR2, TGFBR3, TGIF1, TGM7, TGOLN2, THAP11,
THAP12, THAP4, THAP7, THBD, THBS1, THBS2, THOC2, THOC3, THOC7, THY1, THYN1, TIAL1, TIAM1, TIAM2, TICAM2, TIGD3, TIGD4, TIGD5, TIGD7, TIMCC, TIMM13, TIMM17A, TIMM21, TIMM22, TIMM23B,
TIMM8B, TIMM9, TIMMDC1, TIMP1, TIMP3, TINF2, TIPE3, TIRAP, TJP1, TJP2, TJP3, TK1, TKFC, TKT, TLCD3B, TLCD5, TLE1, TLE4, TLE5, TLK1, TLK2, TLL1, TLN1, TLR4, TLX2,
TM2D1, TM2D2, TM2D3, TM4SF1, TM4SF20, TM4SF4, TM9SF1, TM9SF2, TM9SF3, TM9SF4, TMA7, TMBIM6, TMC1, TMC5, TMC6, TMCO1, TMED1, TMED10, TMED2, TMED3, TMED5, TMED9, TMEM100, TMEM105, TMEM106B,
TMEM106C, TMEM109, TMEM115, TMEM117, TMEM123, TMEM126B, TMEM128, TMEM130, TMEM131, TMEM131L, TMEM132A, TMEM134, TMEM135, TMEM147, TMEM14A, TMEM14B, TMEM150A, TMEM163, TMEM165, TMEM168, TMEM170A, TMEM176A, TMEM176B, TMEM18, TMEM183A,
TMEM184B, TMEM184C, TMEM196, TMEM202, TMEM203, TMEM204, TMEM214, TMEM222, TMEM230, TMEM235, TMEM243, TMEM244, TMEM248, TMEM25, TMEM252, TMEM254, TMEM255A, TMEM260, TMEM263, TMEM33, TMEM35A, TMEM39B, TMEM41B, TMEM42, TMEM43,
TMEM44, TMEM45B, TMEM47, TMEM50B, TMEM53, TMEM59, TMEM59L, TMEM63B, TMEM68, TMEM70, TMEM72, TMEM80, TMEM87A, TMEM92, TMEM97, TMEM9B, TMIE, TMIGD1, TMIGD2, TMPO, TMPRSS11A, TMPRSS15, TMPRSS2, TMPRSS7, TMPRSS9,
TMSB10, TMSB4X, TMSB4Y, TMT1A, TMT1B, TMTC1, TMTC3, TMUB1, TMX1, TMX2, TMX3, TMX4, TNC, TNFAIP3, TNFAIP8, TNFRSF10B, TNFRSF11B, TNFRSF17, TNFRSF21, TNFRSF8, TNFSF10, TNFSF8, TNIK, TNIP2, TNKS,
TNKS2, TNNC1, TNPO1, TNPO2, TNPO3, TNRC18, TNRC6A, TNRC6B, TNS1, TNS3, TOB1, TOB2, TOLLIP, TOMM20, TOMM22, TOMM34, TOMM40, TOMM7, TOMM70, TOP1, TOP2A, TOR1AIP1, TOR1AIP2, TOR3A, TOX,
TOX2, TP53BP2, TP53I11, TPD52, TPD52L2, TPGS2, TPI1, TPM1, TPM2, TPM4, TPP1, TPPP, TPR, TPRG1, TPRKB, TPRN, TPST2, TPT1, TRA2B, TRAF1, TRAF4, TRAF5, TRAF6, TRAF7, TRAK1,
TRAK2, TRAM1, TRAPPC12, TRAPPC14, TRAPPC2, TRAPPC2L, TRAPPC3, TRAPPC4, TRAPPC8, TRAT1, TRIAP1, TRIB1, TRIM13, TRIM14, TRIM2, TRIM21, TRIM22, TRIM28, TRIM37, TRIM38, TRIM44, TRIM51, TRIM54, TRIM63, TRIM7,
TRIM8, TRIOBP, TRIP12, TRIP6, TRIR, TRMT1, TRMT11, TRMT61A, TRMT9B, TRPC1, TRPC7, TRPV6, TRUB1, TSC1, TSC2, TSC22D1, TSC22D3, TSC22D4, TSEN15, TSEN2, TSEN34, TSG101, TSGA10, TSKU, TSLIG3A,
TSN, TSNAX, TSPAN1, TSPAN12, TSPAN13, TSPAN19, TSPAN3, TSPAN32, TSPAN6, TSPAN7, TSPAN8, TSPO, TSPYL1, TSPYL4, TSPYL5, TSPYL6, TSR3, TSSK3, TST, TSTD1, TTBK1, TTC14, TTC16, TTC19, TTC23,
TTC3, TTI1, TTLL1, TTN, TTR, TTYH1, TTYH2, TUB, TUBA1A, TUBA4A, TUBB, TUBB4B, TUBB6, TUBG1, TUFM, TUFT1, TUSC2, TUT1, TUT7, TWF1, TWF2, TXN, TXN2, TXNDC11, TXNDC15,
TXNDC17, TXNDC9, TXNIP, TXNL1, TXNL4A, TXNRD1, TYK2, TYMP, TYMS, TYROBP, TYW3, TYW5, U2AF1, U2AF2, UAP1, UBA1, UBA2, UBA3, UBA52, UBA6, UBAC1, UBAP1, UBAP2, UBAP2L, UBB,
UBC, UBE2A, UBE2B, UBE2C, UBE2D2, UBE2D3, UBE2E1, UBE2E2, UBE2E3, UBE2F, UBE2G1, UBE2I, UBE2J1, UBE2K, UBE2L3, UBE2L6, UBE2N, UBE2O, UBE2Q1, UBE2Q2, UBE2V1, UBE2V2, UBE2Z, UBE3C, UBE3D,
UBE4A, UBE4B, UBL3, UBL4A, UBL5, UBN1, UBN2, UBP1, UBQLN1, UBQLN2, UBR1, UBR3, UBXN10, UBXN11, UBXN4, UCHL3, UCKL1, UCMA, UCP2, UFC1, UFD1, UFM1, UGCG, UGDH, UGP2,
UGT1A4, UGT8, UHMK1, UHRF2, ULK4, UMPS, UNC13A, UNC13C, UNC45A, UNC50, UNC5C, UNC80, UNG, UPF3A, UPK2, UPK3B, UQCR10, UQCR11, UQCRB, UQCRC1, UQCRC2, UQCRFS1, UQCRH, UQCRQ, URM1,
UROD, UROS, USE1, USO1, USP1, USP10, USP11, USP12, USP13, USP14, USP22, USP25, USP3, USP33, USP35, USP4, USP43, USP47, USP48, USP7, USP9X, USPL1, UTP14A, UTP14C, UTP23,
UTP3, UXT, VAMP3, VAMP4, VAMP7, VAMP8, VAPB, VAT1, VBP1, VCAM1, VCAN, VCL, VCP, VCX, VCX3A, VCX3B, VCY1B, VDAC1, VDAC2, VDAC3, VDR, VEGFA, VEGFD, VEZF1, VGF,
VGLL4, VIL1, VIM, VIP, VIPR2, VIRMA, VKORC1, VMA22, VMP1, VNN1, VOPP1, VPS13A, VPS13C, VPS16, VPS26A, VPS26B, VPS28, VPS36, VPS37A, VPS37B, VPS37C, VPS39, VPS4A, VPS4B, VPS51,
VPS52, VPS53, VPS72, VRK2, VSIG10L, VSIG4, VSIR, VSTM5, VSX2, VTI1A, VTI1B, VWA1, VWA3A, VWA3B, VWA5A, VWC2, VWF, WAC, WARS1, WASF1, WASF2, WASF3, WASHC2A, WASHC3, WASHC4,
WASL, WBP11, WBP2, WDFY1, WDPCP, WDR1, WDR11, WDR12, WDR13, WDR17, WDR26, WDR27, WDR45, WDR45B, WDR49, WDR55, WDR6, WDR62, WDR73, WDR77, WDR82, WDR83, WDR83OS, WDR86, WDTC1,
WEE1, WFDC1, WFDC10B, WFDC9, WFIKKN1, WHRN, WIF1, WIPF1, WIPF2, WIPI2, WLS, WNK1, WNK2, WNK4, WNT11, WNT3A, WSB1, WSB2, WTAP, WTIP, WWP1, WWTR1, XAGE2, XBP1, XDH,
XK, XKR8, XPC, XPNPEP1, XPNPEP2, XPNPEP3, XPO1, XPO5, XPO6, XPO7, XPOT, XRCC1, XRCC5, XRCC6, XYLT2, YARS1, YBX1, YBX3, YDJC, YEATS2, YEATS4, YES1, YIPF1, YIPF2, YIPF6,
YJU2B, YLPM1, YME1L1, YPEL1, YPEL2, YPEL3, YPEL5, YS003, YTHDC1, YTHDF1, YTHDF2, YWHAB, YWHAE, YWHAH, YWHAQ, YWHAZ, YY1, YY1AP1, ZBED1, ZBED10P, ZBTB11, ZBTB16, ZBTB18, ZBTB2, ZBTB22,
ZBTB33, ZBTB4, ZBTB44, ZBTB6, ZBTB7A, ZBTB7C, ZBTB9, ZC3H11A, ZC3H15, ZC3H4, ZC3H6, ZC3H7A, ZC3H7B, ZCCHC14, ZCCHC24, ZCCHC7, ZCCHC8, ZCCHC9, ZCRB1, ZDBF2, ZDHHC1, ZDHHC11, ZDHHC13, ZDHHC19, ZDHHC3,
ZDHHC5, ZDHHC6, ZDHHC7, ZDHHC8, ZFAND2B, ZFAND3, ZFAND4, ZFAND5, ZFAND6, ZFC3H1, ZFP36, ZFP36L1, ZFP36L2, ZFP64, ZFP69, ZFR, ZFYVE16, ZG16, ZIC2, ZIM3, ZMAT2, ZMIZ1, ZMIZ2, ZMPSTE24, ZMYM3,
ZMYM6, ZMYND11, ZNF14, ZNF146, ZNF154, ZNF181, ZNF189, ZNF207, ZNF212, ZNF213, ZNF217, ZNF219, ZNF222, ZNF230, ZNF236, ZNF266, ZNF28, ZNF30, ZNF300, ZNF318, ZNF32, ZNF326, ZNF331, ZNF33A, ZNF33B,
ZNF354C, ZNF384, ZNF385A, ZNF385B, ZNF410, ZNF418, ZNF423, ZNF428, ZNF439, ZNF444, ZNF462, ZNF467, ZNF485, ZNF501, ZNF502, ZNF503, ZNF511, ZNF521, ZNF526, ZNF536, ZNF543, ZNF546, ZNF547, ZNF549, ZNF554,
ZNF557, ZNF558, ZNF562, ZNF563, ZNF565, ZNF568, ZNF571, ZNF574, ZNF577, ZNF579, ZNF581, ZNF583, ZNF594, ZNF595, ZNF605, ZNF607, ZNF609, ZNF624, ZNF626, ZNF628, ZNF629, ZNF641, ZNF652, ZNF665, ZNF669,
ZNF670, ZNF674, ZNF677, ZNF680, ZNF682, ZNF684, ZNF687, ZNF7, ZNF704, ZNF706, ZNF721, ZNF736, ZNF749, ZNF750, ZNF75A, ZNF75D, ZNF76, ZNF768, ZNF778, ZNF786, ZNF805, ZNF813, ZNF816, ZNF823, ZNF83,
ZNF835, ZNF846, ZNF91, ZNF92, ZNF93, ZNFX1, ZNG1F, ZNHIT1, ZNRF2, ZNRF4, ZPBP2, ZRANB1, ZRANB2, ZRSR2, ZRSR2P1, ZSCAN18, ZSCAN22, ZSCAN29, ZSCAN32, ZSWIM3, ZSWIM5, ZUP1, ZW10, ZWINT, ZYX,
ZZEF1

Gene set: Small_intestine
